Vascular Ischemia
Homo sapiens, Harmonizome dataset DisGeNET Gene-Disease Associations

Link: https://www.disgenet.org/browser/0/1/0/C0679395
Set type: disease
Association: gene-disease associations curated from genetic association studies
Measurement: genetic association by data aggregation from genome-wide association and other genetic association studies

Genes (12):
- PBK (PDZ binding kinase)
- CILK1 (ciliogenesis associated kinase 1)
- TLK1 (tousled like kinase 1)
- NPPC (natriuretic peptide C)
- WDHD1 (WD repeat and HMG-box DNA binding protein 1)
- MAP3K14 (mitogen-activated protein kinase kinase kinase 14)
- ILK (integrin linked kinase)
- CDK15 (cyclin dependent kinase 15)
- AKT1 (AKT serine/threonine kinase 1)
- NPR3 (natriuretic peptide receptor 3)
- CDK16 (cyclin dependent kinase 16)
- PRKACG (protein kinase cAMP-activated catalytic subunit gamma)
